# PDEL

Organism: Caenorhabditis elegans
Source: Alliance of Genome Resources curated wild-type expression

Neuron, dopaminergic of postderid sensillum

Genes expressed here (73):
- alr-1 (Homeobox ARX homolog alr-1): (L4 larva Ce, in situ reporter) PMID:32814896
- arl-13 (ADP-ribosylation factor-like protein 13B): (Nematoda Life Stage, in situ reporter) PMID:15314642
- asic-1 (Degenerin-like protein asic-1): (Nematoda Life Stage, in situ reporter) PMID:19037257; (Nematoda Life Stage, in situ reporter) PMID:36200489
- atat-2 (Alpha-tubulin N-acetyltransferase 2): (Nematoda Life Stage, in situ reporter) PMID:21068373
- bas-1 (Aromatic-L-amino-acid decarboxylase): (Nematoda Life Stage, in situ reporter) PMID:33378642; (Nematoda Life Stage, in situ reporter) PMID:15287963
- bbs-1 (BBSome complex member BBS1): (Nematoda Life Stage, in situ reporter) PMID:14520415
- bbs-2 (BBSome complex member bbs-2): (Nematoda Life Stage, in situ reporter) PMID:14520415
- bbs-8 (Tetratricopeptide repeat protein 8): (Nematoda Life Stage, in situ reporter) PMID:14520415
- cat-1 (Major facilitator superfamily (MFS) profile domain-containing protein): (Nematoda Life Stage, immunohistochemistry) PMID:9870940
- cat-2 (Biopterin-dependent aromatic amino acid hydroxylase family profile domain-containing protein;Tyrosine 3-monooxygenase): (Nematoda Life Stage, in situ reporter) PMID:12887685; (Nematoda Life Stage, in situ reporter) PMID:10572056
- ceh-100 (Homeobox domain-containing protein): (L4 larva Ce, expression assay) PMID:32814896
- ceh-20 (Homeobox protein ceh-20): (Nematoda Life Stage, in situ reporter) PMID:23788625; (L4 larva Ce, expression assay) PMID:32814896
- ceh-21 (Homeobox protein ceh-21): (L4 larva Ce, in situ reporter) PMID:32814896
- ceh-30 (Homeobox protein ceh-30): (L4 larva Ce, in situ reporter) PMID:32814896
- ceh-38 (Homeobox protein ceh-38;One cut domain family member): (L4 larva Ce, in situ reporter) PMID:32814896
- ceh-39 (Homeobox protein ceh-39): (L4 larva Ce, in situ reporter) PMID:32814896
- ceh-41 (Homeobox domain-containing protein): (L4 larva Ce, in situ reporter) PMID:32814896
- ceh-43 (Homeobox domain-containing protein;Homeobox protein ceh-43): (L4 larva Ce, in situ reporter) PMID:32814896
- ceh-44 (Homeobox protein cut-like ceh-44): (L4 larva Ce, expression assay) PMID:32814896
- ceh-48 (One cut domain family member): (L4 larva Ce, in situ reporter) PMID:32814896
- ceh-58 (Homeobox domain-containing protein): (L4 larva Ce, expression assay) PMID:32814896
- ceh-74 (Homeobox domain-containing protein): (L4 larva Ce, in situ reporter) PMID:32814896
- ceh-82 (Homeobox domain-containing protein): (L4 larva Ce, in situ reporter) PMID:32814896
- ceh-88 (Homeobox domain-containing protein): (L4 larva Ce, in situ reporter) PMID:32814896
- ceh-89 (Homeodomain-only protein): (L4 larva Ce, expression assay) PMID:32814896
- che-2 (WD_REPEATS_REGION domain-containing protein): (Nematoda Life Stage, in situ reporter) PMID:10518500
- che-3 (Cytoplasmic dynein 2 heavy chain 1): (Nematoda Life Stage, in situ reporter) PMID:10790327
- dat-1 (Sodium-dependent dopamine transporter): (Nematoda Life Stage, in situ reporter) PMID:11331185; (Nematoda Life Stage, in situ reporter) PMID:33378642; 1 more
- dop-2 (Dopamine receptor 2): (Nematoda Life Stage, in situ reporter) PMID:12887685
- dyf-11 (TRAF3-interacting protein 1): (Nematoda Life Stage, in situ reporter) PMID:18245347
- dyf-6 (Intraflagellar transport protein 46 homolog): (Nematoda Life Stage, in situ reporter) PMID:16648645
- efhc-1 (DM10 domain-containing protein): (Nematoda Life Stage, expression assay) PMID:30810526; (Nematoda Life Stage, in situ reporter) PMID:30810526
- egl-36 (Potassium voltage-gated channel protein egl-36): (Nematoda Life Stage, in situ reporter) PMID:9247271
- exc-7 (RRM domain-containing protein): (newly molted young adult hermaphrodite Ce, expression assay) PMID:32550450
- F08G12.1 (Rab-like protein 6): (Nematoda Life Stage, in situ reporter) PMID:17612406
- flp-14 (KHEYLRF-amide 4): (Nematoda Life Stage, in situ reporter) PMID:27855782
- fmi-1 (Cadherin EGF LAG seven-pass G-type receptor fmi-1): (Nematoda Life Stage, in situ reporter) PMID:20876647
- gpa-16 (Guanine nucleotide-binding protein alpha-16 subunit): (Nematoda Life Stage, in situ reporter) PMID:10192394
- gpa-18 (G Protein, Alpha subunit): (Nematoda Life Stage, in situ reporter) PMID:33378642
- hlh-13 (Helix-loop-helix protein 13): (Nematoda Life Stage, in situ reporter) PMID:25340742; (all stages Ce, in situ reporter) PMID:19103192
- hlh-25 (Helix-loop-helix protein 25): (Nematoda Life Stage, in situ reporter) PMID:26438299
- ida-1 (Receptor-type tyrosine-protein phosphatase-like ida-1): (Nematoda Life Stage, in situ reporter) PMID:11086294
- inx-12 (Innexin-12): (Nematoda Life Stage, in situ reporter) PMID:19621339
- inx-3 (Innexin-3): (Nematoda Life Stage, in situ reporter) PMID:19621339
- lin-29 (C2H2-type domain-containing protein;Zinc finger transcription factor lin-29): (Nematoda Life Stage, expression assay) PMID:30599092
- lin-39 (Homeobox protein lin-39): (L4 larva Ce, in situ reporter) PMID:32814896; (Nematoda Life Stage, in situ reporter) PMID:35226663
- mapk-15 (Mitogen-activated protein kinase 15): (Nematoda Life Stage, in situ reporter) PMID:28842414
- mir-124 (ncRNA): (Nematoda Life Stage, in situ reporter) PMID:20176573
- mtm-9 (Myotubularin-related protein 9): (Nematoda Life Stage, in situ reporter) PMID:21076391
- nas-3 (Zinc metalloproteinase nas-3): (Nematoda Life Stage, in situ reporter) PMID:20109220
- osm-12 (BBSome complex member bbs-7): (Nematoda Life Stage, in situ reporter) PMID:14520415
- osm-6 (Intraflagellar transport protein 52 C-terminal domain-containing protein): (Nematoda Life Stage, in situ reporter) PMID:9475731
- pdf-1 (Pigment dispersing factor homolog pdf-1): (Nematoda Life Stage, in situ reporter) PMID:33378642
- pkc-1 (Protein kinase C;Protein kinase C-like 1B): (Nematoda Life Stage, immunohistochemistry) PMID:8132661
- sax-3 (Protein sax-3): (Nematoda Life Stage, in situ reporter) PMID:33378642; (Nematoda Life Stage, in situ reporter) PMID:23776520
- srv-27 (G-protein coupled receptors family 1 profile domain-containing protein): (Nematoda Life Stage, in situ reporter) PMID:29293491
- sulp-2 (STAS domain-containing protein): (Nematoda Life Stage, in situ reporter) PMID:15814591
- tba-9 (Tubulin alpha chain): (Nematoda Life Stage, in situ reporter) PMID:20421600
- tbb-4 (Tubulin beta-4 chain): (Nematoda Life Stage, in situ reporter) PMID:20421600
- tiam-1 (DH domain-containing protein): (Nematoda Life Stage, in situ reporter) PMID:22570618
- trp-4 (Ion transport domain-containing protein): (Nematoda Life Stage, in situ reporter) PMID:33378642
- trpa-1 (Ion transport domain-containing protein;Transient receptor potential cation channel subfamily A member 1 homolog): (Nematoda Life Stage, in situ reporter) PMID:17450139
- tsp-17 (Tetraspanin-17): (Nematoda Life Stage, in situ reporter) PMID:25474638
- tub-1 (Tubby protein homolog 1): (Nematoda Life Stage, in situ reporter) PMID:16054097
- twk-46 (Two pore potassium channel protein sup-9): (Nematoda Life Stage, in situ reporter) PMID:25372608
- unc-115 (Actin-binding lim zn-finger protein limatin involved in axon guidance): (Nematoda Life Stage, in situ reporter) PMID:15923631
- unc-32 (V-type proton ATPase 116 kDa subunit a 1): (Nematoda Life Stage, in situ reporter) PMID:11110798
- unc-53 (Adapter protein unc-53;Calponin-homology (CH) domain-containing protein): (Nematoda Life Stage, in situ reporter) PMID:12091307
- unc-62 (Homeobox protein unc-62): (L4 larva Ce, in situ reporter) PMID:32814896
- unc-73 (CRAL-TRIO domain-containing protein;DH domain-containing protein;Rho guanine nucleotide exchange factor 26;Triple functional domain protein): (Nematoda Life Stage, in situ reporter) PMID:9529254
- unc-9 (Innexin;Innexin unc-9): (Nematoda Life Stage, in situ reporter) PMID:19621339
- zfh-2 (Zinc Finger and Homeobox;Zinc finger homeobox protein 4;Zinc finger protein): (L4 larva Ce, expression assay) PMID:32814896
- ztf-6 (Zinc finger protein ztf-6): (L1 larva Ce, in situ reporter) PMID:29301976; (L2 larva Ce, in situ reporter) PMID:29301976

Identifier: WBbt:0004383
Parent terms: is a posterior lateral left ganglion; is a PDE; part of postdeirid sensillum left
